microRNA set: vacuolar transport (GO:0007034)
Species: Homo sapiens
Database: miEAA, GO Annotations indirect mature

microRNAs (23):
hsa-miR-2467-3p, hsa-miR-1827, hsa-miR-26b-5p, hsa-miR-665, hsa-miR-130b-3p, hsa-miR-6511a-5p, hsa-miR-130a-3p, hsa-miR-6746-5p, hsa-miR-1910-3p, hsa-miR-8485, hsa-miR-3666, hsa-miR-4649-3p, hsa-miR-454-3p, hsa-miR-301a-3p, hsa-miR-485-5p, hsa-miR-301b-3p, hsa-miR-6884-5p, hsa-miR-423-3p, hsa-miR-6771-5p, hsa-miR-7160-5p, hsa-miR-335-5p, hsa-miR-5690, hsa-miR-4295
